GO term: glycoRNA biosynthetic process
Species: Bos taurus
Database: Gene Ontology annotations
Description: The posttranscriptional addition of a carbohydrate or carbohydrate derivative unit to residues in an RNA molecule. GlycoRNA consists of RNAs modified with secretory N-glycans that are presented on the cell surface.
Identifier: GO:0141217
Synonyms: glycoRNA biosynthesis; RNA glycosylation
Parent terms: is a RNA processing
Aspect: biological process
Evidence codes: IEA electronic annotation

Genes annotated directly (1):
- DTWD2 (DTW domain containing 2): involved in, IEA
